# negative regulation of Ras protein signal transduction

Organism: Schizosaccharomyces pombe
Source: Gene Ontology annotations
Aspect: biological process
Evidence codes: IBA biological aspect of ancestor

Any process that stops, prevents, or reduces the frequency, rate or extent of Ras protein signal transduction.

Genes annotated directly (1):
- gap1 (GTPase-activating protein Gap1): involved in, IBA

Identifier: GO:0046580
Synonyms: down regulation of Ras protein signal transduction; down-regulation of Ras protein signal transduction; downregulation of Ras protein signal transduction
Parent terms: is a regulation of Ras protein signal transduction; is a negative regulation of small GTPase mediated signal transduction
Regulates: negatively regulates Ras protein signal transduction
